Compound: WAY-333290
Species: Homo sapiens
Database: Probes & Drugs

Targets (7):
- GABRA1 (gamma-aminobutyric acid type A receptor subunit alpha1): biochemical pActivity 5.9
- GABRA2 (gamma-aminobutyric acid type A receptor subunit alpha2): biochemical pActivity 5.9
- GABRA3 (gamma-aminobutyric acid type A receptor subunit alpha3): biochemical pActivity 5.9
- GABRA4 (gamma-aminobutyric acid type A receptor subunit alpha4): biochemical pActivity 5.9
- GABRB1 (gamma-aminobutyric acid type A receptor subunit beta1): biochemical pActivity 5.9
- GABRG2 (gamma-aminobutyric acid type A receptor subunit gamma2): biochemical pActivity 5.9
- POLB (DNA polymerase beta): biochemical pActivity 5.25
